# GCH1

Organism: Homo sapiens
Source: miEAA, NPInter mature

microRNAs (31):
- hsa-miR-1-3p
- hsa-miR-100-3p
- hsa-miR-1197
- hsa-miR-1224-3p
- hsa-miR-124-3p
- hsa-miR-1251-5p
- hsa-miR-1324
- hsa-miR-143-3p
- hsa-miR-144-3p
- hsa-miR-196a-3p
- hsa-miR-200b-3p
- hsa-miR-206
- hsa-miR-2115-3p
- hsa-miR-212-5p
- hsa-miR-218-2-3p
- hsa-miR-3125
- hsa-miR-3143
- hsa-miR-3159
- hsa-miR-3166
- hsa-miR-338-3p
- hsa-miR-4770
- hsa-miR-544a
- hsa-miR-584-5p
- hsa-miR-590-3p
- hsa-miR-593-3p
- hsa-miR-603
- hsa-miR-6088
- hsa-miR-613
- hsa-miR-670-5p
- hsa-miR-7-2-3p
- hsa-miR-765
